Organism: Homo sapiens
Source: RegNetwork

Targets (2):
MAX, MXD1

Regulator: MYCL (MYCL proto-oncogene, bHLH transcription factor)
